Disease: age related macular degeneration
Species: Mus musculus
Database: Rat Genome Database disease ontology annotations
Description: A degeneration of macula and posterior pole that is characterized by a loss of vision in the center of the visual field (the macula) resulting from damage to the retina and resulting in blurring of the sharp central vision.
Identifier: DOID:10871
Synonyms: age related maculopathies; age related maculopathy; senile macular degeneration; senile macular retinal degeneration
Parent terms: is a autosomal dominant disease; is a degeneration of macula and posterior pole
Child terms with annotated genes: Stargardt disease (20); age related macular degeneration 1 (7); age related macular degeneration 2 (2); age related macular degeneration 4 (1); age related macular degeneration 7 (4); age related macular degeneration 9 (1); age related macular degeneration 11 (1); age related macular degeneration 12 (1); age related macular degeneration 13 (1); age related macular degeneration 14 (4); age related macular degeneration 15 (1); age related macular degeneration 5 (1); age related macular degeneration 3 (1)
Evidence codes: IAGP association of genotype and phenotype; ISO sequence orthology

Genes annotated directly (4):
- Htra1 (HtrA serine peptidase 1): susceptibility, ISO PMID:22618592
- Fbln5 (fibulin 5): ISO from ClinVar PMID:16652333
- mt-Tl1 (tRNA leucine 1, mitochondrial): ISO from ClinVar PMID:10799437
- Abca4 (ATP-binding cassette, sub-family A member 4): ISO from ClinVar PMID:10090887; ISO from ClinVar PMID:35476365

Genes annotated directly: IAGP from MouseDO (4):
Cd46, Ccl2, Ccr2, Ppargc1a

Further genes annotated to more specific terms (36):
Abcb4, Apoe, Best1, C2, C3, C9, Cfb, Cfh, Cfhr1, Cfhr2, Cfi, Cngb3, Col2a1, Crb1, Crx, Cryba1, Cst3, Cx3cr1, Dct, Elac2, Elovl4, Ercc6, Fgfr1, Flvcr1, Hmcn1,
Lrit3, Mc1r, Mfsd8, Prom1, Prph2, Rdh8, Rp1l1, Rp2, Ski, Snrnp200, Vldlr
